# Coregulation of Androgen receptor activity

Organism: Rattus norvegicus
Source: NCI-Nature Pathway Interaction Database, Enrichment Map gene sets
Note: members projected from human orthologs

Genes (52):
Xrcc6, Tgfb1i1, Ptk2b, Akt1, Fhl2, Xrcc5, Carm1, Ccnd3, Med1, Nrip1, Pa2g4, Rps6ka3, Ncoa2, Casp8, Ar, Fkbp4, Ctnnb1, Zfp318, Pias4, Tgif1, Kdm3a, Brca1, Kdm1a, Ccnd1, Tmf1,
Pias1, Nkx3-1, Ube2i, Tmprss2, Mak, Uba3, Ctdsp1, Ncoa4, Pias3, Svil, Ube3a, Pelp1, Srf, Lats2, Prdx1, Pawr, Gsn, Snurf, Zmiz1, Prkdc, Tcf4, Hip1, Ncoa6, Cdk6, Kdm4c,
Vav3, Cdkn2a
